# PMC3075579__F4

Organism: Homo sapiens
Source: Harmonizome dataset PFOCR Pathway Figure Associations 2024
Set type: pathway
Association: protein-pathway associations extracted from figures in published literature
Measurement: association by literature curation

The PI3K pathway in TLR-signaling (Pathway Figure Optical Character Recognition, )

Genes (8):
IL1B IRF3 MAL MYD88 PDK1 PTEN RHEB TRAF6

Study: PMC3075579
Link: https://pfocr.wikipathways.org/figures/PMC3075579__F4.html
